Organism: Canis lupus familiaris
Source: Gene Ontology annotations
Aspect: biological process
Evidence codes: IEA electronic annotation

Genes annotated directly (2):
- CELSR1 (cadherin EGF LAG seven-pass G-type receptor 1): involved in, IEA
- INTU: involved in, IEA

Further genes annotated to more specific terms (3):
- BRSK1 (BR serine/threonine kinase 1)
- NPHP1 (nephrocystin 1)
- WDR1 (WD repeat domain 1)

GO term: establishment of planar polarity
Coordinated organization of groups of cells in the plane of an epithelium, such that they all orient to similar coordinates.
Identifier: GO:0001736
Parent terms: is a establishment of tissue polarity; part of morphogenesis of a polarized epithelium
Child terms with annotated genes: establishment of planar polarity of follicular epithelium (1); microtubule cytoskeleton organization involved in establishment of planar polarity (1); protein localization involved in establishment of planar polarity (1)
